L-tryptophan degradation via tryptamine
Homo sapiens, Biocyc, Enrichment Map gene sets

Identifier: PWY-6307

Genes (4):
- AKR1A1 (aldo-keto reductase family 1 member A1)
- ALDH3A2 (aldehyde dehydrogenase 3 family member A2)
- DDC (dopa decarboxylase)
- MAOB (monoamine oxidase B)
